Gene set: Dancing eyes-dancing feet syndrome
Species: Homo sapiens
Database: Enrichr library Rare Diseases GeneRIF ARCHS4 Predictions
Set type: genes associated with a disease
Resource: https://www.ncbi.nlm.nih.gov/gene/about-generif

Genes (200):
FCER1G, SECTM1, CD53, CD74, CASP5, IFIH1, MGAT1, PML, STAT2, PLEKHO1, ARHGAP31, ANKRD22, NEURL3, TRAF1, ISG20, MSC, APOL6, TNFRSF14, KCNK13, UBD, CMKLR1, WDFY4, CLEC10A, HLA-A, TLR8,
GBP1, RPS6KA1, HLA-DRB3, GBP2, EBI3, LSP1, MRC1, CTSZ, PARP10, HAPLN3, NCF2, PTK2B, PIK3AP1, HLA-DQB1, CCR5, IL27, PRKCD, ICAM1, HLA-DRA, PDCD1LG2, CXCL9, ACOD1, RNF19B, CCL19, IFIT3,
B2M, CD80, OAS3, IRF1, FPR3, IL1RN, CD83, LCP1, IL4I1, PARP14, GBP4, PLEK, C1QC, CTSH, LILRB2, HLA-DPA1, STAT1, ADORA2A, RSAD2, CD1A, CXCL10, LITAF, CMPK2, IFIT2, SLAMF8,
IFI35, NCKAP1L, LYN, HELZ2, GPR31, CXCL16, IL15RA, APOL2, UNC93B1, SLAMF1, UBA7, ZNFX1, IGSF6, DTX3L, APOBEC3A, TNFRSF1B, IRF7, CD48, RELB, CASP1, STAT6, TRIM22, CCL8, OASL, SLAMF7,
MX2, CSF1R, TYMP, TNFAIP2, ITGAM, LAMP3, HCLS1, TFEC, THEMIS2, SQOR, NFKB2, PILRA, ADPRH, WIPF1, CCR1, CCRL2, ITGAX, WARS1, IRF2, SP110, IL10RA, IRF9, IFI30, APOL3, CYTH1,
CXCL11, MMP12, STX11, SOCS1, RFTN1, PIK3R5, EPSTI1, DHX58, NFKBIE, LILRA3, CD40, GPR132, RUFY4, SNX10, IRF5, HLA-DRB1, CD86, CD209, SIGLEC1, OAS2, NINJ1, LIPA, RASSF4, LAP3, ADA2,
HCK, HLA-DPB1, PLA2G7, LAPTM5, GM2A, SAMD9L, ADCY7, CD68, PARP12, PTAFR, SLC31A2, HLA-DMB, CD274, NFKB1, MSR1, C1QB, LY75, SAMSN1, NOD2, SIRPA, ADAMDEC1, MPEG1, OAS1, TNFAIP8, C3AR1,
TSPAN33, LILRB1, MYO1G, IFIT1, SLC15A3, RUNX3, CCR7, IDO1, CSF2RB, PLEKHO2, TAP1, BCL3, GBP5, LGALS9, FGL2, OSCAR, TNFSF10, CD84, LILRB4, CD4, FGD2, TNIP1, EMILIN2, MAN2B1, MX1
